NONHSAG012232
Homo sapiens, miEAA, NPInter mature

microRNAs (13):
- hsa-miR-378h
- hsa-miR-378b
- hsa-miR-326
- hsa-miR-378i
- hsa-miR-378d
- hsa-miR-330-3p
- hsa-miR-378f
- hsa-miR-378a-5p
- hsa-miR-378c
- hsa-miR-378e
- hsa-miR-422a
- hsa-miR-668-3p
- hsa-miR-1197
